Organism: Drosophila melanogaster
Source: Gene Ontology annotations
Aspect: biological process
Evidence codes: IBA biological aspect of ancestor; IDA direct assay; IEA electronic annotation; IMP mutant phenotype

Genes annotated directly (6):
- CG15533 (uncharacterized protein): involved in, IBA; IEA
- CG15534 (uncharacterized protein): involved in, IBA; IEA
- CG16935 (uncharacterized protein): acts upstream of, IMP PMID:37653044
- CG3376 (uncharacterized protein): involved in, IBA; IEA
- schlank (schlank): involved in, IMP PMID:19834458; IEA; IBA
- SMSr (Sphingomyelin synthase related): involved in, IDA PMID:19506037; IBA

Genes annotated directly: involved in, IBA (7):
- nSMase (neutral sphingomyelinase)
- lace (lace)
- ifc (infertile crescent)
- Mulk (Multi-substrate lipid kinase)
- CG6962 (uncharacterized protein)
- Spt-I (Serine palmitoyltransferase subunit I)
- Fa2h (Fatty acid 2-hydroxylase)

Further genes annotated to more specific terms (2):
- alpha4GT2 (alpha1,4-galactosyltransferase 2)
- GlcT (Glucosylceramide synthase)

GO term: ceramide biosynthetic process
The chemical reactions and pathways resulting in the formation of ceramides, any N-acylated sphingoid.
Identifier: GO:0046513
Synonyms: ceramide anabolism; ceramide biosynthesis; ceramide formation; ceramide synthesis
Parent terms: is a ceramide metabolic process; is a sphingolipid biosynthetic process
Child terms with annotated genes: glucosylceramide biosynthetic process (2)
